TNNI3 (Homo sapiens): relations recorded in MSigDB transcription factor motif sets

TNNI3 has its expression controlled by ESRRA; MAZ; MEF2A.